Disease: Subarachnoid Hemorrhage, Spontaneous
Species: Homo sapiens
Database: DisGeNET, all sources
UMLS: C0472383
Class: Pathologic Function

Score 0.3 or more (8):
- ADORA1 (adenosine A1 receptor)
- CASP3 (caspase 3)
- EDN1 (endothelin 1)
- EDNRB (endothelin receptor type B)
- NOS2 (nitric oxide synthase 2)
- PPARG (peroxisome proliferator activated receptor gamma)
- NTN1 (netrin 1)
- UNC5B (unc-5 netrin receptor B)
